Organism: Homo sapiens
Source: Enrichr library DisGeNET
Set type: genes associated with a disease
Resource: https://www.disgenet.org

Genes (334):
ABCB1, ACACA, AD5, ADAMTS2, AGO1, AGO2, AJUBA, AKT1, ALCAM, ALK, ANXA2, APC, APOA1, APOBEC3B, AR, ASS1, ATF3, BAP1, BCL10, BCL2, BCL2L1, BMP2, BMS1, BRCA1, BRD1,
C9, CALB2, CASP1, CASP8, CAT, CCL11, CCL23, CCL27, CCL3, CCL5, CCL7, CCN2, CCND1, CCND2, CCNE2, CD276, CD40LG, CD44, CD46, CD53, CDA, CDH1, CDH3, CDK2, CDK4,
CDK6, CDKN1A, CDKN1B, CDKN2A, CDKN2B, CDKN3, CFAP45, CFLAR, CIB1, CLEC11A, COL12A1, COPG1, CREB1, CSF1, CSF2, CSF3, CSRP1, CTNNB1, CUX1, CXCL10, CXCL12, CXCL13, CXCL8, CXCL9, CXCR3,
CXCR4, CYP19A1, CYP1A1, DAPK1, DCK, DDX3X, DDX51, DKK3, DPP4, EEF1A2, EFEMP1, EGF, EGFR, EHF, EID1, EIF3A, EIF6, ENOX2, EPHA2, EPHB2, EPHX1, EPO, EPOR, ERCC1, ERCC2,
ERVK-11, ERVK-19, ESR1, ESR2, F3, F9, FCN2, FGD6, FGF18, FGF2, FGF9, FHIT, FLT1, FN1, FOLR1, FOLR3, FOXM1, FSD1, FSD1L, FTH1, GABPA, GAL, GEMIN2, GLB1, GLI2,
GPC3, GPR153, GPR27, GPR37, GREM1, GSTK1, GSTM1, GSTP1, GSTT1, HCLS1, HDAC4, HEPH, HGF, HLA-G, HMGB1, HPSE, ICAM1, ICAM2, IDUA, IFN1@, IFNA1, IFNA13, IFNA17, IFNA2, IFNG,
IGF1, IGF2, IGF2BP3, IGFBP3, IL12B, IL13, IL13RA2, IL18, IL1A, IL1B, IL2, IL24, IL2RA, IL2RB, IL3, IL4, IL6, ILK, JAG1, JUN, KDR, KHSRP, KIT, LATS1, LATS2,
LIMCH1, LINC01194, LTA, LTBP1, LTBP2, LTBP3, MAPK1, MAPK3, MAPK7, MCAM, MDK, MDM2, MET, MIF, MIR125A, MIR126, MIR205, MIR21, MIR29C, MIR31, MIR484, MIR625, MLANA, MMP13, MMP14,
MMP2, MMP9, MPEG1, MRFAP1, MRPL28, MSLN, MT-CO2, MTMR4, MTOR, MUC1, MUC16, NANOS1, NAT2, NBR1, NF2, NFE2L2, NGF, NGFR, NHERF2, NLRP3, NOS3, NOTCH2, NRP1, NRP2, NXT1,
OSMR, OTUD4, PARP1, PBRM1, PDGFA, PDGFB, PDGFD, PDK1, PDLIM4, PDLIM7, PDPN, PGF, PIAS3, PIK3CA, PIK3CB, PIK3CD, PIK3CG, PLK1, PLLP, PLXNA1, PPP6C, PRDX3, PSEN1, PSIP1, PTCH1,
PTEN, PTGR1, PTGS2, PTPRF, PWAR6, PYCARD, RAD23B, RAF1, RASSF1, REN, REV3L, ROS1, RPS27, RRM1, RXRA, RYR2, SAV1, SCAF11, SCGB3A1, SDC1, SEMA3A, SEMA3B, SEMA3G, SEMA4F, SERPINA1,
SERPINA4, SERPINE1, SETD2, SETDB1, SF3B1, SIGLEC7, SLC12A9, SLC22A5, SLC2A1, SLCO6A1, SMAD2, SMARCA2, SMO, SOD2, SPHK1, SPP1, SSAV1, ST14, STAT3, SUB1, SUFU, SYK, TBL1XR1, TBXAS1, TENM2,
TF, TFDP2, TGFB1, TGFB2, THBD, TIMP2, TNC, TNF, TNFRSF1B, TNFRSF8, TNFSF10, TNS1, TNXB, TP53, TRAF7, TSC1, TTK, TXN, TXNIP, TYMS, ULK2, VCAM1, VEGFA, VEGFC, VIM,
WNT3, WT1, WWC1, XRCC1, YAP1, YY1AP1, ZDHHC8, ZEB1, ZEB2

Set: Malignant mesothelioma
